Gene list: malignant fibrous histiocytoma of bone
Species: Homo sapiens
Database: Harmonizome dataset DISEASES Text-mining Gene-Disease Association Evidence Scores
Set type: disease
Association: gene-disease associations from automated text-mining of biomedical literature
Measurement: association by text-mining

Genes (9):
- CALD1 (caldesmon 1)
- MDM2 (MDM2 proto-oncogene)
- MYC (MYC proto-oncogene, bHLH transcription factor)
- FOS (Fos proto-oncogene, AP-1 transcription factor subunit)
- CDK4 (cyclin dependent kinase 4)
- BGLAP (bone gamma-carboxyglutamate protein)
- HRAS (HRas proto-oncogene, GTPase)
- TAGLN (transgelin)
- F8 (coagulation factor VIII)
